Gene list: Blepharo-cheilo-odontic syndrome ORPHA:1997
Species: Homo sapiens
Database: Enrichr library Orphanet Augmented 2021
Set type: genes associated with a disease
Resource: http://www.orphadata.org/

Genes (102):
TJP1, PRR15, PLXNB1, DSG2, MYO5B, BCAM, EPN3, GRHL3, TMPRSS2, NHSL3, ADGRG6, CHMP4C, EPB41L4B, SHROOM3, MYO6, CBLC, CGN, FHIP1A, TMEM125, KRT19, MAL2, CLDN3, ELF3, CRB3, FLNB,
CLDN1, CDS1, GRB7, CDH3, TOM1L1, SDC1, EHF, ESRP2, LRIG3, IRF6, ERBB2, ATP2C2, CLDN4, ANO1, C1orf116, VWA1, AP1M2, PKP3, SACK1B, DSP, GOLT1A, KRT8, FTLP14, ARHGEF16, AGR2,
SACK1H, KIF12, FOXA1, OVOL1, NPNT, BICDL2, SH3D19, RAB17, C1orf210, KRT18, RBBP8NL, B3GNT3, ITGB6, CDH1, LAD1, SLC44A3, EPCAM, RIPK4, S100A14, STAP2, JUP, CTNND1, DOCK1, MARVELD3, ERBB3,
SCNN1A, DDR1, RAB25, PPL, PERP, ESRP1, PTPRF, LAMA3, MYH14, GRHL2, BAIAP2L1, SOWAHB, PRSS8, KIAA1217, OCLN, HSD11B2, PRSS22, PRR15L, C6orf132, TSPAN1, PCDH1, OVOL2, YAP1, C11orf52, CLDN7,
FXYD3, LAMC2
